commissure of the tract of the commissure of the caudal tuberculum
Danio rerio, ZFIN single-gene phenotypes, by affected structure or process

Commissure that is formed by a subset of TCPT axons that cross the midline in the diencephalon.  The TCPTc does not appear to cross with other commissures.  The initial crossing of the TCPTc occurs at approximately 36 hpf.

Identifier: ZFA:0005877
Synonyms: Commissure of the TCPT
Parent terms: is a diencephalic white matter
Aspect: zebrafish anatomy

Genes whose perturbation gives this phenotype (2):
- efnb2a (ephrin B2a): (has extra parts of type commissure of the tract of the commissure of the caudal tuberculum axon) efnb2a<hu3393/hu3393>; zc69Tg ZDB-PUB-151106-5
- htr2ab (5-hydroxytryptamine receptor 2Ab): (axon extension involved in axon guidance decreased occurrence) zc69Tg + CRISPR1-htr2ab ZDB-PUB-151106-5; (axon defasciculated) zc69Tg + CRISPR1-htr2ab ZDB-PUB-151106-5; (axon extension involved in axon guidance decreased occurrence) zc69Tg + MO1-htr2ab ZDB-PUB-151106-5; 2 more
